L-alanine:2-oxoglutarate transaminase activity
Arabidopsis thaliana, Gene Ontology annotations

Catalysis of the reaction: L-alanine + 2-oxoglutarate = pyruvate + L-glutamate.

Identifier: GO:0004021
Synonyms: L-alanine:2-oxoglutarate aminotransferase activity
Parent terms: is a L-alanine:oxo-acid transaminase activity
Aspect: molecular function
Evidence codes: IBA biological aspect of ancestor; IDA direct assay; IEA electronic annotation; IMP mutant phenotype

Genes annotated directly (5):
- AlaAT1 (alanine aminotransferas): enables, IDA PMID:17319845; IEA; IBA
- ALAAT2 (alanine aminotransferase 2): enables, IEA; IBA
- AOAT2 (alanine-2-oxoglutarate aminotransferase 2): enables, IDA PMID:12529529; IEA; IBA
- GGT1: enables, IDA PMID:12529529; IMP PMID:17318317; IEA; IBA
- TAA1 (uncharacterized protein): enables, IDA PMID:18394996

Shown not to apply (1):
- CORI3 (Tyrosine transaminase family protein): enables, IDA PMID:12525491
